DisGeNET Gene-Disease Associations
Organism: Homo sapiens
Source: Harmonizome
Gene-disease associations sourced from curated repositories, GWAS catalogues, animal models and the scientific literature

BSND (Nephropathy Salt Wasting)
TRIM44 (Aniridia 3)
AKT1, MDM2, TP53 (Feline Lymphoma)
IL6 (Bar-Biting)
IGSF3 (Lacrimal Mucocele)
PPP1R2C (Irritant Contact Dermatitis Due To Incontinence)
NGF (Corticosteroid Induced Cataract)
HOXA2 (Microtia With Or Without Hearing Impairment)
GART, PAICS (Os Trigonum Disorder)
AZIN2, GADL1 (Pelvic Insufficiency Fracture)
ADRB1, ALB, CD68, CYBA, HPSE, TLR4 (Macroalbuminuric Diabetic Nephropathy)
CEACAM5, ESD, GPC6, PRB2, RB1, RBL2 (Sporadic Retinoblastoma)
F5, PLAU, PROS1 (Sagittal Sinus Thrombophlebitis)
EPO, VHL (Endolymphatic Sac Tumor)
EPHB4, RASA1 (Cutaneous Capillary Malformation)
GALNS, GAST, GLS, PAGR1 (Scarlet Fever; An upper respiratory tract disease described as an acute contagious disease caused by Group A bacteria of the genus Streptococcus (especially various strains of S. pyogenes) and characterized by inflammation of the nose, throat, and mouth, generalized toxemia, and a red rash. (Human Disease Ontology, DOID_8596))
AKT1 (Collagen Nevus Of Skin)
FOLH1, SALL1 (Middle Lobe Syndrome; A lung disease that is defined as a recurrent or chronic collapse of the right middle lobe, right upper lobe or lingula of the lung. It is caused by endobronchial tumour, granulomatous infections, lymphadenopathy, foreign bodies, endobronchial silicotic nodules, inspissated mucus associated with cystic fibrosis or inflammation as a result of an infection. (Human Disease Ontology, DOID_2810))
AGT, CRP, GH1 (Bilateral Renal Artery Stenosis)
SMUG1 (Liver Leiomyosarcoma; A leiomyosarcoma and sarcoma of liver that is located_in the liver. (Human Disease Ontology, DOID_5296))
COX8A, F11, F3, F9, NR4A3, VWF (Factor Xi Deficiency; OMIM mapping confirmed by DO. [SN]. (Human Disease Ontology, DOID_2229))
ACE, ALPL, APOB, PCSK9 (Low Density Lipoprotein Receptor Mutation)
FAM111A (Gracile Bone Dysplasia)
ARG1 (Ectopic Liver)
ALOX12B, ELANE, ELN (Photodamaged Skin)
ADORA2A, ENO2, GABRB3, LMX1B, MEIS1, S100B (Chronic Insomnia)
TGFB1 (Thyroid Fibrosis)
ACTA2 (Brachial Artery Occlusion)
BMP2, FGF10, FGFR2, HAND1, HAND2 (Isolated Hypoplasia Of The Right Ventricle)
CHGA, MAP2K7, MRC1, SST (Small Intestinal Neuroendocrine Tumor)
